# protein homodimerization activity

Organism: Candida tropicalis MYA-3404
Source: Gene Ontology annotations
Aspect: molecular function
Evidence codes: IEA electronic annotation

Binding to an identical protein to form a homodimer.

Genes annotated directly: enables, IEA (6):
TIP20 GPD1 GCN2 MGE1 GPD2 TBF1

Identifier: GO:0042803
Parent terms: is a identical protein binding; is a protein dimerization activity
